GO term: Atg12-Atg5-Atg16 complex
Species: Aspergillus nidulans FGSC A4
Database: Gene Ontology annotations
Description: A protein complex required for the expansion of the autophagosomal membrane. In budding yeast, this complex consists of Atg12p, Atg5p and Atg16p.
Identifier: GO:0034274
Parent terms: is a transferase complex; part of cytoplasm
Aspect: cellular component
Evidence codes: IBA biological aspect of ancestor

Genes annotated directly (2):
- atg5: part of, IBA
- atg12: part of, IBA
